Organism: Homo sapiens
Source: Harmonizome dataset DisGeNET Gene-Disease Associations
Set type: disease
Association: gene-disease associations curated from genetic association studies
Measurement: genetic association by data aggregation from genome-wide association and other genetic association studies

Genes (20):
- ACAD8 (acyl-CoA dehydrogenase family member 8)
- AQP4 (aquaporin 4)
- SFTPC (surfactant protein C)
- GJB2 (gap junction protein beta 2)
- TUBB2B (tubulin beta 2B class IIb)
- VLDLR (very low density lipoprotein receptor)
- DRD4 (dopamine receptor D4)
- HPGDS (hematopoietic prostaglandin D synthase)
- FGF9 (fibroblast growth factor 9)
- PRKCSH (PRKCSH beta subunit of glucosidase II)
- PKD2 (polycystin 2, transient receptor potential cation channel)
- CA8 (carbonic anhydrase 8 (inactive))
- GJB6 (gap junction protein beta 6)
- NRG1 (neuregulin 1)
- WDR81 (WD repeat domain 81)
- ADH1C (alcohol dehydrogenase 1C (class I), gamma polypeptide)
- ATP8A2 (ATPase phospholipid transporting 8A2)
- SLC6A3 (solute carrier family 6 member 3)
- PTH (parathyroid hormone)
- CACNA1F (calcium voltage-gated channel subunit alpha1 F)

Gene set: Dysequilibrium Syndrome
Link: https://www.disgenet.org/browser/0/1/0/C0394006
